retinitis pigmentosa 79
Danio rerio, Alliance of Genome Resources disease annotations

A retinitis pigmentosa that has material basis in heterozygous mutation in the HK1 gene on chromosome 10q22.

Identifier: DOID:0061108
Synonyms: RP79
Parent terms: is a autosomal dominant disease; is a retinitis pigmentosa
Evidence codes: IEA electronic annotation

Associated genes (1):
- hk1 (hexokinase 1): implicated via orthology, IEA based on HK1 (Hsa)
